# HEPN1

Organism: Homo sapiens
Source: miEAA, NPInter mature

microRNAs (7):
hsa-miR-1252-5p, hsa-miR-331-3p, hsa-miR-452-3p, hsa-miR-516a-3p, hsa-miR-516b-3p, hsa-miR-618, hsa-miR-708-3p
